# Gtf2e2 (general transcription factor II E, polypeptide 2 (beta subunit))

Organism: Mus musculus
Source: RegNetwork

Targets (13):
- Atf7ip (activating transcription factor 7 interacting protein)
- Dazap2 (DAZ associated protein 2)
- Epop (elongin BC and polycomb repressive complex 2 associated protein)
- Gtf2e1 (general transcription factor II E, polypeptide 1 (alpha subunit))
- Ikbkb (inhibitor of kappaB kinase beta)
- Khdrbs1 (KH domain containing, RNA binding, signal transduction associated 1)
- Nfe2 (nuclear factor, erythroid derived 2)
- Pml (promyelocytic leukemia)
- Poc5 (POC5 centriolar protein)
- Snd1 (staphylococcal nuclease and tudor domain containing 1)
- Stra8 (stimulated by retinoic acid gene 8)
- Tardbp (TAR DNA binding protein)
- Tlx3 (T cell leukemia, homeobox 3)
